GO term: cadmium ion transmembrane transporter activity
Species: Canis lupus familiaris
Database: Gene Ontology annotations
Description: Enables the transfer of cadmium (Cd) ions from one side of a membrane to the other.
Identifier: GO:0015086
Parent terms: is a transition metal ion transmembrane transporter activity
Aspect: molecular function
Evidence codes: IEA electronic annotation

Genes annotated directly (2):
- SLC11A1 (solute carrier family 11 member 1): enables, IEA
- SLC11A2 (solute carrier family 11 member 2): enables, IEA
